GO term: acetoin metabolic process
Species: Saccharomyces cerevisiae S288C
Database: Gene Ontology annotations
Description: The chemical reactions and pathways involving acetoin, 3-hydroxy-2-butanone, often as part of a fermentation pathway or for use as a carbon source.
Identifier: GO:0045149
Synonyms: acetoin metabolism
Parent terms: is a ketone metabolic process; is a secondary alcohol metabolic process
Child terms with annotated genes: acetoin biosynthetic process (4)
Aspect: biological process
Evidence codes: IDA direct assay

Genes annotated directly (3):
- ORA1 (oxidoreductase): involved in, IDA PMID:33845171
- YPR1 (trifunctional aldehyde reductase/carbonyl reductase (NADPH)/glucose 1-dehydrogenase (NADP(+)) YPR1): involved in, IDA PMID:33845171
- ARA1 (D-arabinose 1-dehydrogenase (NAD(P)(+)) ARA1): involved in, IDA PMID:33845171

Further genes annotated to more specific terms (4):
BDH1, PDC1, PDC5, PDC6
